Organism: Canis lupus familiaris
Source: Gene Ontology annotations
Aspect: molecular function
Evidence codes: IEA electronic annotation

Genes annotated directly (1):
- CMPK1: enables, IEA

GO term: CMP kinase activity
Catalysis of the reaction: ATP + CMP = ADP + CDP.
Identifier: GO:0036430
Parent terms: is a nucleoside monophosphate kinase activity
